# positive regulation of free ubiquitin chain polymerization

Organism: Mus musculus
Source: Gene Ontology annotations
Aspect: biological process
Evidence codes: IEA electronic annotation; ISO sequence orthology; ISS sequence or structural similarity

Any process that activates or increases the frequency, rate or extent of free ubiquitin chain polymerization.

Genes annotated directly (1):
- Ambra1 (autophagy/beclin 1 regulator 1): involved in, ISS; IEA; ISO

Identifier: GO:1904544
Synonyms: up regulation of free ubiquitin chain polymerization; up-regulation of free ubiquitin chain polymerization; upregulation of free ubiquitin chain polymerization
Parent terms: is a positive regulation of protein polymerization; is a regulation of free ubiquitin chain polymerization
Regulates: positively regulates free ubiquitin chain polymerization
